Gene list: Nitric oxide stimulates guanylate cyclase
Species: Homo sapiens
Database: Harmonizome dataset Reactome Pathways 2014
Link: http://www.reactome.org/PathwayBrowser/#/R-HSA-392154
Set type: pathway

Genes (25):
- PDE10A (phosphodiesterase 10A)
- ITPR1 (inositol 1,4,5-trisphosphate receptor type 1)
- KCNMA1 (potassium calcium-activated channel subfamily M alpha 1)
- KCNMB4 (potassium calcium-activated channel subfamily M regulatory beta subunit 4)
- KCNMB2 (potassium calcium-activated channel subfamily M regulatory beta subunit 2)
- PDE1B (phosphodiesterase 1B)
- GUCY1B2 (guanylate cyclase 1 soluble subunit beta 2 (pseudogene))
- KCNMB3 (potassium calcium-activated channel subfamily M regulatory beta subunit 3)
- PDE1A (phosphodiesterase 1A)
- PDE3B (phosphodiesterase 3B)
- GUCY1B1 (guanylate cyclase 1 soluble subunit beta 1)
- NOS2 (nitric oxide synthase 2)
- PRKG2 (protein kinase cGMP-dependent 2)
- IRAG1 (inositol 1,4,5-triphosphate receptor associated 1)
- PDE9A (phosphodiesterase 9A)
- GUCY1A2 (guanylate cyclase 1 soluble subunit alpha 2)
- KCNMB1 (potassium calcium-activated channel subfamily M regulatory beta subunit 1)
- PRKG1 (protein kinase cGMP-dependent 1)
- PDE5A (phosphodiesterase 5A)
- NOS3 (nitric oxide synthase 3)
- PDE2A (phosphodiesterase 2A)
- GUCY1A1 (guanylate cyclase 1 soluble subunit alpha 1)
- PDE11A (phosphodiesterase 11A)
- NOS1 (nitric oxide synthase 1)
- PDE3A (phosphodiesterase 3A)
